S-(1,2-Dichlorovinyl)glutathione
Homo sapiens, Harmonizome dataset HMDB Metabolites of Enzymes

A peptide that has formula C12H17Cl2N3O6S. (Chemical Entities of Biological Interest Ontology, CHEBI_34957)

Link: http://www.hmdb.ca/metabolites/HMDB60504
Set type: metabolite
Association: protein-metabolite associations by manual literature curation
Measurement: association by literature curation

Genes (19):
- GSTA1 (glutathione S-transferase alpha 1)
- GSTA2 (glutathione S-transferase alpha 2)
- GSTA3 (glutathione S-transferase alpha 3)
- GSTA4 (glutathione S-transferase alpha 4)
- GSTA5 (glutathione S-transferase alpha 5)
- GSTK1 (glutathione S-transferase kappa 1)
- GSTM1 (glutathione S-transferase mu 1)
- GSTM2 (glutathione S-transferase mu 2)
- GSTM3 (glutathione S-transferase mu 3)
- GSTM4 (glutathione S-transferase mu 4)
- GSTM5 (glutathione S-transferase mu 5)
- GSTO1 (glutathione S-transferase omega 1)
- GSTO2 (glutathione S-transferase omega 2)
- GSTP1 (glutathione S-transferase pi 1)
- GSTT1 (glutathione S-transferase theta 1)
- GSTT2B (glutathione S-transferase theta 2B)
- MGST1 (microsomal glutathione S-transferase 1)
- MGST2 (microsomal glutathione S-transferase 2)
- MGST3 (microsomal glutathione S-transferase 3)
